decreased brown adipose tissue amount
Rattus norvegicus, Rat Genome Database, Mammalian Phenotype annotations

reduced quantity of the thermogenic form of adipose tissue that is composed of brown adipocytes

Identifier: MP:0001780
Synonyms: decreased BAT amount; reduced brown fat; reduced brown fat amount
Parent terms: is a abnormal brown adipose tissue amount

Genes whose perturbation gives this phenotype (1):
- Cfb (complement factor B): PMID:28739975
